XIRP1 (Homo sapiens): relations recorded in curated interaction databases

XIRP1 interacts with ABCA2 (BioGRID) [PMID 33961781]; ACTA1 (BioGRID/HPRD) [PMID 15454575]; AURKB (BioGRID) [PMID 31586073]; CETN2 (BioGRID) [PMID 33961781]; ENAH (BioGRID) [PMID 16631741]; EVL (BioGRID) [PMID 16631741]; FLNC (IntAct/BioGRID) [PMID 16631741, 23115302]; KIF14 (BioGRID) [PMID 31586073]; NEB (BioGRID) [PMID 23985323]; NEBL (BioGRID) [PMID 23985323]; PRNP (BioGRID) [PMID 36543142]; PTBP3 (IntAct) [PMID 22575643]; SCN4A (BioGRID) [PMID 33961781]; SH3RF1 (BioGRID) [PMID 32296183]; SOCS7 (BioGRID) [PMID 33961781]; VASP (IntAct/BioGRID) [PMID 16631741].